Organism: Candidozyma auris
Source: Gene Ontology annotations
Aspect: molecular function
Evidence codes: IEA electronic annotation

Genes annotated directly: enables, IEA (6):
B9J08_000838, B9J08_001607, B9J08_002318, CJI97_000856, CJI97_001703, CJI97_001861

GO term: double-stranded RNA binding
Binding to double-stranded RNA.
Identifier: GO:0003725
Synonyms: dsRNA binding
Parent terms: is a RNA binding
